Organism: Homo sapiens
Source: Probes & Drugs

Targets (4):
- GAA (alpha glucosidase): modulator
- GANAB (glucosidase II alpha subunit): modulator
- GANC (glucosidase alpha, neutral C): modulator
- GHSR (growth hormone secretagogue receptor): agonist, stimulator; biochemical pActivity 9.24; drug target

Compound: ANAMORELIN
